Organism: Homo sapiens
Source: Harmonizome dataset Pathway Commons Protein-Protein Interactions
Set type: interacting protein
Association: protein-protein associations from low-throughput or high-throughput protein-protein interaction data
Measurement: association by data aggregation

Genes (79):
- APEX1 (apurinic/apyrimidinic endodeoxyribonuclease 1)
- AR (androgen receptor)
- ATXN1 (ataxin 1)
- BEND3 (BEN domain containing 3)
- CHAMP1 (chromosome alignment maintaining phosphoprotein 1)
- CTPS1 (CTP synthase 1)
- CWC22 (CWC22 spliceosome associated protein)
- DHX15 (DEAH-box helicase 15)
- E2F1 (E2F transcription factor 1)
- ECPAS (Ecm29 proteasome adaptor and scaffold)
- ESR1 (estrogen receptor 1)
- GATAD2B (GATA zinc finger domain containing 2B)
- GSC2 (goosecoid homeobox 2)
- H3C15 (H3 clustered histone 15)
- HMGA1 (high mobility group AT-hook 1)
- HNF4A (hepatocyte nuclear factor 4 alpha)
- HNRNPUL2 (heterogeneous nuclear ribonucleoprotein U like 2)
- IKBKG (inhibitor of nuclear factor kappa B kinase regulatory subunit gamma)
- INTS12 (integrator complex subunit 12)
- IRF2BPL (interferon regulatory factor 2 binding protein like)
- KIFC1 (kinesin family member C1)
- LBR (lamin B receptor)
- MAX (MYC associated transcriptional regulator X)
- MCM4 (minichromosome maintenance complex component 4)
- MDC1 (mediator of DNA damage checkpoint 1)
- MTHFD1 (methylenetetrahydrofolate dehydrogenase, cyclohydrolase and formyltetrahydrofolate synthetase 1)
- MYC (MYC proto-oncogene, bHLH transcription factor)
- NFATC2IP (nuclear factor of activated T cells 2 interacting protein)
- NFE2L2 (NFE2 like bZIP transcription factor 2)
- NRF1 (nuclear respiratory factor 1)
- PARP1 (poly(ADP-ribose) polymerase 1)
- PATZ1 (POZ/BTB and AT hook containing zinc finger 1)
- PGR (progesterone receptor)
- PLAA (phospholipase A2 activating protein)
- PLOD1 (procollagen-lysine,2-oxoglutarate 5-dioxygenase 1)
- PML (PML nuclear body scaffold)
- POLR3D (RNA polymerase III subunit D)
- PRPF6 (pre-mRNA processing factor 6)
- PWP2 (PWP2 small subunit processome component)
- RNF168 (ring finger protein 168)
- RNF169 (ring finger protein 169)
- RPA1 (replication protein A1)
- SART1 (spliceosome associated factor 1, recruiter of U4/U6.U5 tri-snRNP)
- SIN3A (SIN3 transcription regulator family member A)
- SKIL (SKI like proto-oncogene)
- SLC3A2 (solute carrier family 3 member 2)
- SP1 (Sp1 transcription factor)
- SRPK2 (SRSF protein kinase 2)
- SSRP1 (structure specific recognition protein 1)
- SUMO1 (small ubiquitin like modifier 1)
- SUMO2 (small ubiquitin like modifier 2)
- TARDBP (TAR DNA binding protein)
- TBP (TATA-box binding protein)
- TCF20 (transcription factor 20)
- TDG (thymine DNA glycosylase)
- TRAIP (TRAF interacting protein)
- TRIM28 (tripartite motif containing 28)
- TRPS1 (transcriptional repressor GATA binding 1)
- TSR1 (TSR1 ribosome maturation factor)
- UBA2 (ubiquitin like modifier activating enzyme 2)
- UBC (ubiquitin C)
- UBE2D1 (ubiquitin conjugating enzyme E2 D1)
- UBE2D2 (ubiquitin conjugating enzyme E2 D2)
- UBE2D3 (ubiquitin conjugating enzyme E2 D3)
- UBE2D4 (ubiquitin conjugating enzyme E2 D4)
- UBE2E1 (ubiquitin conjugating enzyme E2 E1)
- UBE2E2 (ubiquitin conjugating enzyme E2 E2)
- UBE2E3 (ubiquitin conjugating enzyme E2 E3)
- UBE2H (ubiquitin conjugating enzyme E2 H)
- UBE2I (ubiquitin conjugating enzyme E2 I)
- UBE2K (ubiquitin conjugating enzyme E2 K)
- UBE2L6 (ubiquitin conjugating enzyme E2 L6)
- UBE2T (ubiquitin conjugating enzyme E2 T)
- UBE2W (ubiquitin conjugating enzyme E2 W)
- UEVLD (UEV and lactate/malate dehyrogenase domains)
- UHRF1 (ubiquitin like with PHD and ring finger domains 1)
- ZBTB33 (zinc finger and BTB domain containing 33)
- ZC3H11A (zinc finger CCCH-type containing 11A)
- ZNHIT6 (zinc finger HIT-type containing 6)

Set: RNF4
ring finger protein 4. The protein encoded by this gene contains a RING finger motif and acts as a transcription regulator. This protein has been shown to interact with, and inhibit the activity of, TRPS1, a transcription suppressor of GATA-mediated transcription. Transcription repressor ZNF278/PATZ is found to interact with this protein, and thus reduce the enhancement of androgen receptor-dependent transcription mediated by this protein. Studies of the mouse and rat counterparts suggested a role of this protein in spermatogenesis. A pseudogene of this gene is found on chromosome 1.[provided by RefSeq, Jul 2010] (NCBI Entrez Gene Database, 6047)
Link: http://www.ncbi.nlm.nih.gov/gene/6047
